PMC2720375 F7
Homo sapiens, Enrichr library PFOCR Pathways 2023

Study: PMC2720375
Set type: genes read from a pathway figure of a published paper
Resource: https://pfocr.wikipathways.org/

Genes (10):
ATF1, ATF1-PS, CCR4, HBA-A1, HBA-A2, HBA2, RAD51, TF, TPP1, TRF
